GO term: acireductone dioxygenase [iron(II)-requiring] activity
Species: Canis lupus familiaris
Database: Gene Ontology annotations
Description: Catalysis of the reaction: 1,2-dihydroxy-5-(methylthio)pent-1-en-3-one + O2 = 4-methylthio-2-oxobutanoate + formate + H+.
Identifier: GO:0010309
Synonyms: 1,2-dihydroxy-3-keto-5-methylthiopentene dioxygenase activity; acireductone dioxygenase (Fe2+-requiring) activity
Parent terms: is a oxidoreductase activity, acting on single donors with incorporation of molecular oxygen, incorporation of two atoms of oxygen
Aspect: molecular function
Evidence codes: IBA biological aspect of ancestor; IEA electronic annotation

Genes annotated directly (1):
- ADI1 (acireductone dioxygenase 1): enables, IEA; IBA
